DNA double-strand break processing
Gallus gallus, Gene Ontology annotations

The 5' to 3' exonucleolytic resection of the DNA at the site of the break to form a 3' single-strand DNA overhang.

Identifier: GO:0000729
Parent terms: is a DNA metabolic process; part of double-strand break repair
Child terms with annotated genes: meiotic DNA double-strand break processing (2); DNA double-strand break processing involved in repair via single-strand annealing (5)
Aspect: biological process
Evidence codes: IBA biological aspect of ancestor; IEA electronic annotation; ISS sequence or structural similarity

Genes annotated directly (4):
- SMARCAD1 (SWI/SNF-related, matrix-associated actin-dependent regulator of chromatin, subfamily a, containing DEAD/H box 1): involved in, IBA; IEA
- NBN (nibrin): involved in, IEA; ISS
- BLM (Bloom syndrome RecQ like helicase): involved in, IEA; ISS
- DNA2 (DNA replication helicase/nuclease 2): involved in, IEA; ISS

Genes annotated directly: involved in, IEA (4):
MRE11, RAD50, EXD2, ATM

Further genes annotated to more specific terms (7):
- NAIF1 (nuclear apoptosis inducing factor 1)
- HELQ (helicase, POLQ-like)
- RBBP8 (RB binding protein 8, endonuclease)
- RAD52 (RAD52 homolog, DNA repair protein)
- RNF138 (ring finger protein 138)
- SLX4 (SLX4 structure-specific endonuclease subunit homolog)
- SPO11 (SPO11, initiator of meiotic double stranded breaks)
